Gastrointestinal Inflammation
Homo sapiens, Enrichr library GeDiPNet 2023

Set type: genes associated with a disease
Resource: http://gedipnet.bicnirrh.res.in/

Genes (9):
- IL12A (interleukin 12A)
- TNPO3 (transportin 3)
- POU2AF1 (POU class 2 homeobox associating factor 1)
- TNFSF15 (TNF superfamily member 15)
- SPIB (Spi-B transcription factor)
- MMEL1 (membrane metalloendopeptidase like 1)
- PLG (plasminogen)
- IL12RB1 (interleukin 12 receptor subunit beta 1)
- IRF5 (interferon regulatory factor 5)
